# ATP:ADP antiporter activity

Organism: Candida albicans SC5314
Source: Gene Ontology annotations
Aspect: molecular function
Evidence codes: IBA biological aspect of ancestor

Catalysis of the reaction: ATP(out) + ADP(in) = ATP(in) + ADP(out).

Genes annotated directly (1):
- PET9 (ADP/ATP carrier protein): enables, IBA

Identifier: GO:0005471
Synonyms: adenine nucleotide translocase; ADP/ATP carrier protein; ADP/ATP translocase; ATP/ADP exchange; ATP/ADP exchanger
Parent terms: is a ATP transmembrane transporter activity; is a ADP transmembrane transporter activity; is a antiporter activity
